embryonic limb morphogenesis
Canis lupus familiaris, Gene Ontology annotations

The process, occurring in the embryo, by which the anatomical structures of the limb are generated and organized. A limb is an appendage of an animal used for locomotion or grasping.

Identifier: GO:0030326
Parent terms: is a limb morphogenesis; is a embryonic appendage morphogenesis
Child terms with annotated genes: embryonic forelimb morphogenesis (3); embryonic hindlimb morphogenesis (3); embryonic skeletal limb joint morphogenesis (2); embryonic digit morphogenesis (11)
Aspect: biological process
Evidence codes: IEA electronic annotation

Genes annotated directly: involved in, IEA (4):
PRICKLE1, TBX5, TGFB2, SP9

Further genes annotated to more specific terms (14):
- INTU (inturned planar cell polarity protein)
- NIPBL (NIPBL cohesin loading factor)
- TMEM107 (transmembrane protein 107)
- SALL1 (spalt like transcription factor 1)
- TBX2 (T-box transcription factor 2)
- NOG (noggin)
- TWIST1 (twist family bHLH transcription factor 1)
- MSX1 (msh homeobox 1)
- SMAD4 (SMAD family member 4)
- TBX4 (T-box transcription factor 4)
- HDAC1 (histone deacetylase 1)
- OSR1 (odd-skipped related transcription factor 1)
- MAP3K20 (mitogen-activated protein kinase kinase kinase 20)
- CTNNB1 (catenin beta 1)
